BCL11A (BCL11 transcription factor A)
Homo sapiens, ChEA3, ReMap ChIP-seq library

Content: genes near the strongest ChIP-seq peaks of the factor, merged over experiments

Putative targets (1453):
MT-TG, MT-ND3, MT-TR, MT-ND4L, MT-CO3, MT-ND4, MT-ATP6, MT-ATP8, MT-TK, MT-CO2, MT-TD, MT-TS1, MT-TH, MT-TS2, MT-TL2, MT-ND5, MT-CO1, MT-TY, MT-TC, MT-TN, MT-TA, MT-TW, MT-ND2, MT-TM, MT-TQ,
MT-TI, MT-ND1, MT-TL1, MT-ND6, MT-TE, MT-CYB, MT-RNR2, MT-TV, MT-TT, MT-TP, MT-RNR1, MT-TF, CIRBP, MIDN, CIRBP-AS1, ATP5F1D, HIC1, CBARP, FAM174C, MALAT1, IRF4, MIR212, MIR132, JSRP1, OAZ1,
ACTG1, PEAK3, MIR155, TYMP, POLR2E, CIMAP1B, FSCN2, MKNK2, SCO2, ZFP36L1, GPX4, CXXC5-AS1, MIR4530, NEAT1, TNFRSF13C, ZFP36, OVCA2, MIR6731, MIR378I, ARID3A, PLEKHG2, CXXC5, PLEC, EFNA2, SLC33A2,
MIR6821, PIM3, MIR155HG, MIR4647, GPR132, RFTN1, SLC35B2, GPT, RECQL4, SNORD35A, LRRC14, SNORD34, SNORD33, TNF, SNORD32A, LAPTM5, MIR339, GALK1, HLA-DMA, MIR4537, LTA, MIR4538, BRD2, MIR4539, MUS81,
RPL13A, LINGO3, MIR4738, UNK, CCR7, IGHM, PRR7, FNBP1, ARHGAP45, MIR4321, FBXL18, PER1, MIR6881, KLHDC7B, PRR7-AS1, ZNF775, CFL1, IZUMO4, SHISA8, HSP90AB1, H3-3B, B2M, MOB3A, TNFRSF8, PATL2,
IGHJ6, RPS11, ANGPTL6, PPAN-P2RY11, LTB, ID3, PPAN, AMH, MIR21, SNORD105, GPR15, IGHJ5, GRINA, MIR4736, UBALD2, ACTB, MIR4420, SNORD105B, IGHJ4, LRRC24, PTPRCAP, RPS6KB2-AS1, KLF6, SNORD35B, P2RY11,
TRIM69, EGR1, IGHJ3, TNFSF9, KISS1R, MIR142, ATF5, SCYL1, VAMP2, IL4I1, SOCS1, NUP62, IGHJ2, RMI2, IGHJ1, IER5, LST1, SOX18, DUSP4, IGHD7-27, TCEA2, DUSP22, NFKBIE, TSPOAP1, CORO1B,
C8orf82, CCDC106, EFEMP2, C20orf204, PTPN6, MIR612, REPIN1, P4HB, TMSB4X, IER2, ZNF581, STX10, ZNF580, SAMD10, ZNF512B, ARHGDIA, DUSP2, MIR6883, MIR4751, H1-3, RPS6KB2, RNU6-450P, PRPF6, TSPOAP1-AS1, ZNF784,
MIR150, RNU7-1, H3C6, H2AC8, H2BC8, C12orf57, CENPM, FLT3LG, PMAIP1, SNORD118, ZGPAT, ARFRP1, ABCA7, EHBP1L1, MIR661, TNFRSF13B, PTP4A2, KLF16, SCRT1, TRAJ35, MIR6075, TRAJ36, TRAJ34, TRAJ33, TRAJ37,
TRAJ32, CNN2, H4C6, DENND2D, LINC01816, TRAJ38, RBM38, TRAJ31, TRAJ39, RNU6-2, TMEM259, MIR200CHG, TRAF1, R3HDM4, CIITA, FAM89B, PPP1R16A, CABP4, CTSW, TMEM107, TRAJ30, TRAJ40, GPR152, IRF2BPL, CDC42BPG,
TONSL, MIR200C, TRAJ41, TRAJ29, TRAJ42, FOXH1, CHI3L2, TRAJ43, TLCD1, TRAJ28, TNFRSF6B, TRAJ44, AGRN, TRAJ45, DUSP10, TRAJ46, TRAJ27, TRAJ47, SNORA73B, IGHD, NCR3, NEK8, NCAPH2, MIR141, ZFTRAF1,
KIFC2, RHOF, TRAF3, TRAJ26, UBTF, TRAJ48, ZNRD2, ZNRD2-DT, MED29, TRAJ25, BHLHE40-AS1, PAF1, ASTL, TMEM151B, LMF2, NANOS3, LINC01089, PPP1CA, TRAJ49, IL40, MIR5188, UBC, TRAJ24, SNORA73A, TRAJ23,
SETD1B, TNFRSF1B, MIR7846, KDM6B, TRAJ50, MIR4513, EIF3G, CCND2, TRAJ22, BHLHE40, TONSL-AS1, CSK, BBC3, TRABD2A, SHFL, SNORD4B, TMC6, PRMT2IP, TMSB10, GPR107, F12, SNORD42A, LINC02255, SLC52A2, IL21R,
TRAJ21, MIR6787, U2AF2, TNP2, USP3, CDKN1B, CATSPERQ, DENND3, MIR6893, GASAL1, TRAJ20, TRAJ52, SNHG3, MIR425, NDUFAF3, RCC1, MIR191, LIMD2, TMC8, CBX8, LINC02090, TRAJ19, H4C5, LIME1, H4C7,
CCDC9, TRAJ18, SNORD4A, LINC02288, HMGA1, BHLHE23, TRAJ17, CCND2-AS1, ORAI2, DNMT1, S1PR2, MIR23A, RNU6-777P, MIR3188, DALRD3, TRAJ16, MIR27A, LINC01749, JUND, PRRT2, IER3, CPTP, FBXL6, INTS11, MIR24-2,
TMEM134, MAZ, IER3-AS1, FLOT1, TAS1R3, MDS2, MIR4322, MIR3190, H1-5, MIR623, H2BC7, SLAMF1, H2AC7, TRAJ14, UCKL1, SMIM14, RN7SL353P, H3C4, SLC16A3, TRAJ13, CARNS1, MIR302A, MIR302D, MIR302C, MIR367,
MIR302B, TRAJ53, H3C3, TRABD, CBX3, TRAJ12, SNORD42B, MRPL4, CBFA2T3, DDIT4-AS1, MIR6835, H2BC3, DDIT4, DGAT1, TRAJ11, HNRNPA2B1, MYB, H3C11, CLDND1, PRM3, H3C7, SCARNA12, SUPT4H1, FCGRT, TRAJ54,
ZNF865, H2AC16, PDE4A, SNORA70, MLLT6, BTG2, VPS28, FIBP, PTMA, BTG2-DT, TMEM88, TRAJ10, SMAD3, TCF7, MIR6782, CASC19, H4C13, JARID2-AS1, IRF2BP2, EEF1A1, RN7SL121P, RNU7-11P, EHD1, BTBD2, RPL23A,
SLC2A4RG, MIR6808, CTBP1-DT, ZFP36L2, H2BC9, GRK6, PAGR1, CD74, TRAJ9, NFKBIA, GPR183, CDC37, GPR55, LINC01126, MICOS13, MIR1244-1, H2AC4, SYNGR2, ATP6V1G2, CCDC85B, TRAJ7, PRM2, HSD11B1L, RPS16, RNU6-927P,
JARID2, MIR4734, MIR1181, ABHD17A, TRIM8, H4C4, SLC38A2, TRAC, TRAJ56, RAB34, APOLD1, SUPT5H, CTBP1, H3C2, WDR6, DPH1, TRAJ1, LINC01977, TRAJ6, MSC, KCMF1, TRAJ2, ADO, TRAJ3, TRAJ5,
H2BC5, CYB5D1, TRAJ4, REXO1, RTEL1, STMN3, RTEL1-TNFRSF6B, TRAJ57, GRIN3B, RAB11FIP1, SPESP1, UCKL1-AS1, AP3D1, SORL1, SLC15A4, MACC1, DOT1L, PCBP1-AS1, RN7SL466P, RAI1, PFN3, LINC02332, DBN1, FIZ1, ZNF516,
MAP3K14, TRAJ58, KCNK7, ZNF516-DT, PTPN1, JUNB, H1-4, ILDR1, NFKBIL1, ZBTB7A, ANP32A, INAVA, GPR146, AIP, BCOR, PRM1, ATP6V1G2-DDX39B, ANAPC11, GADD45B, MIR6727, TRAF4, TRAJ59, LINC02298, TNIP1, CTBP1-AS,
ALYREF, PHB2, KMT2B, ISG15, SCX, PLEKHJ1, MIR4726, MIR192, SH2B3, BLK, CARINH, EMG1, LTBP3, LINC01775, PIK3CD-AS1, MIR194-2, MIR5684, ANKRD33B, ZNF524, MVP, PPP1R27, CLIP2, MIR4750, MIR4505, LINC02498,
ICAM1, SPON2, TRAJ61, H4C2, HES4, IGF2BP3, LINC00690, FGR, ASB2, CYP2W1, MAFA-AS1, TGIF2-RAB5IF, RPL10, H2BC6, OGFR, DUSP5, ERF, TAGLN2, OGFR-AS1, SPATC1, PPP1R9B, SELENOO, CDK6, MIR7112, PARP10,
FKBP2, ACAP3, RPLP2, PIDD1, MLEC, RNU6-487P, PIK3CD, E2F2, LINC02541, MIR6846, RNF157, TGIF2, H1-2, MCRIP1, FBXL15, IMPDH2, DLGAP4-AS1, LMNB2, RHBDL1, TUBB, FCER2, INAFM1, SMPD5, SNORA52, PUSL1,
DVL1, FCRLB, HCG20, RN7SL649P, SF3A2, HLA-DMB, MHENCR, OPLAH, MFSD11, STUB1, SMIM29, GMEB2, SLC25A22, PANO1, INPP4A, MIR636, TRIM41, RHOT2, MRGBP, MIR4638, JMJD8, MIR33A, GPS2, MAFA, IRF8,
ATXN7L3, SRSF2, ITPK1-AS1, MIR4632, NR4A3, RN7SL288P, MIR6752, PPP1R14B, PTGIR, TBC1D10C, SNHG15, EDEM1, PSD, IQCN, MIR194-2HG, CCM2, WDR24, P2RY8, TAFAZZIN, FNDC11, VOPP1, TMEM131L, METTL23, GATD1, JMJD6,
MIR6789, GPR19, CEND1, VEGFB, SRMS, LINC01585, SNORA9, TBL3, GSK3A, JAG1, MDC1, SMCR2, SNN, SYCE3, MIR6774, EXOSC4, IL2RA, DNASE1L1, TUBB4B, PNPLA2, SLC39A4, CISD3, NEDD9, ARHGAP17, MIR6847,
RDUR, MATN1, LINC01686, ZBTB7B, BORCS6, LINC02205, MGAT4B, CIMIP2A, SLC25A6, NOXO1, GFER, SMAD7, NFKB2, RNA5SP443, MBD2, CASKIN1, MAP3K8, PRDX2, GPR25, NPB, RFC2, MIR3142HG, MIR181C, MIR6848, TRAPPC5,
SQSTM1, PLCB3, GPAA1, RPL36, TRPV2, NELFB, MIR4526, CRIP1, SCIMP, RNF151, MIR181D, STPG3-AS1, STPG3, SGCA, IFNAR2, ADCK5, SEMA7A, CDKN1A, ADGRB1, MLST8, INPP5D, PGP, RNA5SP440, PROCA1, SOCS3,
KANK2, BRICD5, CD44, RN7SKP78, GNG8, DNAJC4, ZGRF1, EGR3, COL9A3, LARP7, SNORA78, MIR3155A, FSCN1, WDR18, IRF1, SNHG9, H4C1, RPS2, DDX39B, TRDV3, RNU6-204P, EMD, LRP12, PFKFB3, JADE1,
DDX39B-AS1, H2BC15, ITPRIPL2, H2AC15, SNORD22, PANDAR, HTT-AS, MIR6870, PANX2, TOR4A, HTT, HIVEP2, SNORD88A, SNORD88B, SCAMP4, SNORD30, RNU6-958P, PRMT1, SNORA37, PDLIM7, FBXL16, CHD7, SNX32, ZFPM2, ADAT3,
H4C12, SNORD88C, ERN1, FAAP100, TEDC1, EIF5A, IRF3, SNORD28, TRIM7, ZBTB32, NME3, CDK5R1, SNORD27, BCL2L12, JADE2, TNFAIP3, RCSD1, SNORA64, SNORD26, PLA1A, HSF1, NACC1, BOP1, MGAT1, SNORD25,
ABHD16B, C19orf48P, SNHG1, CYC1, H3C1, SLC3A2, MIR4745, DUSP12, EHD4, LINC00106, SNORA10, MAF1, MRPS34, EME2, PCBP1, LENEP, ZNF592, MIR1227, RN7SL2, MYO1G, PLA2G4E-AS1, TCF3, SNORD84, DOK3, TRMT1,
TPD52L2, MIR3187, ADPRH, ALPK1, TIFA, MIR4312, GNGT2, CRIP2, NEURL4, HELZ2, PFN1, ABI3, SPIB, RGL2, CHST2, MIR4258, ENO3, MIR619, GPR137, GDI2, CKS1B, AMPD3, ADAP1, SHC1, SEMA4A,
IGHD1-26, SNHG25, CIC, WDR97, SNORD104, CCDC57, KLF10, FLNA, DYNLT4, MAP3K5, SNORA50C, BTBD19, MEF2D, LINC00528, SHARPIN, MMD, HES7, MIR548H2, H4C11, SP110, SYNGR3, MILIP, MAFG, FLAD1, TRPT1,
PHF19, COX19, WDR90, SMG9, IRF5, PHOSPHO1, FOSL1, NUDT22, H3C12, PLK3, DAZAP1, H2AC17, MYB-AS1, KCNC3, MIR3142, RNASEH2A, RN7SL473P, LPCAT1, RN7SL328P, WDR74, RNU2-2, E4F1, IGHD6-25, PAX5, GLS,
TMEM277P, PTBP1, WRAP73, LINC01629, CCR6, TUBB4A, KIF22, H2BC17, PYCR1, MTG1, PTCH1, PTK6, TYROBP, SLC25A11, PAOX, POLI, SDF4, TP73, B3GALT6, RN7SL600P, CPSF1, ZC3H12D, RNF167, GLI4, RGS16,
MINCR, HERPUD1, HAPSTR1, SH3BP5, ACTL10, AFF1, CORO1A, CTDSP1, ESRRA, MIR6834, PRKCB, MYADML2, RNU6-1238P, MREG, MIR548AC, FBXW11, ANKLE2, VPS37B, RNU6-454P, RTN4RL1, WDR46, MIR6813, OST4, SH3GL1, GAMT,
NDUFB10, PYGO2, PFDN6, PRKCD, SNORD12, NINJ2, CBX4, TRMT112, PRDX5, SLAMF7, LINC01971, H2AC14, LINC02397, H2BC14, MCEMP1, MSC-AS1, SNORD12B, NOTUM, METRN, RPL36AL, MGAT2, ACP4, AGBL5-IT1, H3C10, MIR5088,
LINC01962, RNU6-710P, BID, PIK3R5, H1-1, MIR6750, MAFF, MXRA8, ANKRD11, CRACR2B, CD40, LINC02132, TNFRSF4, SPG7, SLC34A1, ADM, SPAG7, CATSPERZ, RAB8A, IKBKE-AS1, NAB2, RNY1P10, SNORA75, RN7SKP193, PRKACA,
SFT2D1, AGBL5-AS1, UBE2E1-AS1, LINC01852, MIR26B, RFFL, C20orf144, MALT1, DDX41, MIR6738, NEMP1, PKM, PIH1D1, MIR6873, RUNX3, NR1H2, RNU6-645P, GCSAM, SNORD12C, CARHSP1, H2AC13, NMT1, REEP2, SNORD20, MIR3945,
HCST, RHOH, PLA2G6, ASMTL-AS1, UBE2E1, RN7SL709P, NFKBID, ICAM4, H2BC13, CHAF1A, MIR4462, LINC01353, DTX4, ZNFX1, MYL12A, ZC3H12C, ALDH16A1, BCL11A, MIR6864, SLC34A3, FBRS, RNU7-45P, SEMA4C, XBP1, LINC01160,
CSNK1D, HCN2, ZFPM1, ZFAS1, MIR6865, SIRT7, EMILIN1, SLC29A1, SNORA80B, MIR4708, ADAMTSL4-AS1, RN7SL236P, PDCD4, LINC02363, CETP, PDCD4-AS1, ATN1, CD70, DNASE1L2, IRF2, HIVEP1, MIR7108, MIR1229, NECAB3, MIR6855,
LONP1, ASMTL, CDCA4, CYP11A1, TRDC, RNU6-1127P, SAMD1, ZNF34, MIR6849, MIR1234, RNU6-1149P, CATSPERD, GGCX, VAMP8, RPL3L, CD86, ARF6, WDFY4, VASH2, PBXIP1, PLCG2, ITPR1, ITPR1-DT, TMEM250, ACAP1,
CD83, ITGB7, CCR9, CD58, H3C8, AKT1S1, MIR548O, RNU7-143P, P4HTM, PNKP, MRPL39, MIR6850, AKIRIN2, ANTKMT, TRIO, PITPNM1, PCYT2, FAM167A, CAMK1D, LSM4, ACKR3, RPL8, MIR4506, RN7SL541P, CUEDC2,
MIR5196, PLXNC1, RNU6-390P, IGHD5-24, OTULIN, SLC37A1, ODC1, RNF224, RSPH1, RAPGEF1, SNORD82, RXFP4, NR1D1, AIF1, RNU6-522P, LINC02362, SSH1, MIR4487, ECHS1, MIR3945HG, SNORD83B, MDC1-AS1, UPF2, C19orf67, MATN1-AS1,
ICAM5, NR3C1, MIR567, DNMT3A, AP3M2, MAPK11, RN7SL395P, CXXC4-AS1, CXXC4, SNORD83A, KLHL6-AS1, MYL12B, STK17A, TMEM268, KCNK4, TBC1D17, RNU5F-1, SLC35E1, IL21R-AS1, DIPK1B, RN7SL126P, H2BC10, H4C9, FBXO31, FAM9C,
MIR647, PTGR3, BAD, KLF13, RGS19, NINJ1, RN7SL356P, TFEB, ALOXE3, TSHZ1, MDFIC, MIR6090, CLCF1, MRPL24, PGAP6, SNORD43, LINC00996, OPRL1, HSF4, MAP3K11, PIK3R6, RASSF5, PSMB8-AS1, PSMB9, CYSRT1,
PSMB8, SPEN, RN7SL15P, NR6A1, RPS29, CITED2, SLC9A8, PROB1, UNCX, TRAPPC3, PCNX3, RN7SL3, TH2LCRR, MVD, MAP7D1, SNAI3-AS1, RNU7-26P, RNU6-416P, RARRES2, LRR1, MCL1, BCL2L10, TNFRSF18, MIR939, LMAN1L,
TAF10, MIR4257, TIMM13, TPP1, TALDO1, ATP1A1, EGOT, CCNL2, SRC, CYBA, NAPSA, FUS, CDKN2D, ATP5F1B, TRADD, NUBP2, SNORD59A, SNORD117, MIR1199, PDLIM2, CD38, DAO, PGS1, FBXL8, IGHD4-23,
SPN, ADAM19, ZC3H7A, MIR4648, FFAR2, NOL4L, CDK9, MIR3960, B3GALT4, CBX2, RPL3, ANKRD39, ZNF696, LINC01970, FFAR1, MIR3944, NOL3, ACTR1B, TNFRSF14, MAPK12, IL32, ANKRD23, C2orf92, FAM53B-AS1, SIAH2,
IRF7, CFLAR, SLC25A19, NOTCH1, NEMF, LINC00847, MCRIP2, SLC39A13, ATF4, MIF4GD, MIR4489, USF2, ISOC2, NALT1, MIR4674, IL13, MZB1, MRPL12, ACP5, MTCL2, RHPN1, GP1BA, LINC02455, CD80, RNU4-8P,
SRGN, BAZ2A, CDK2AP2, USP6NL, EXD3, LINC01627, MISP3, PLPPR3, NOXA1, TNFRSF14-AS1, H2AC11, MIR6769B, KRI1, EZR-AS1, MKLN1, RN7SL657P, EZR, METTL26, MMP25-AS1, ISG20L2, LINC-PINT, PIK3AP1, ANKRD33B-AS1, MIR1914, REEP5,
CD82, RHPN1-AS1, TAP2, METTL25B, SLC17A9, TNRC18, LINC02453, RNU1-125P, TSSC4, H2BC11, NBEAL2, MXRA7, HEIH, RGS1, CD151, RN7SKP239, RNU6-194P, MIR6729, PMVK, LINC01132, SLX1A, MRPL20, SLX1A-SULT1A3, H2BC12, TANK,
CAPN10-DT, CAPN10, PPP1R35, RNF208, TRBV30, AGBL5, SNORA1B, ZEB1-AS1, ADAMTSL4, RNU7-14P, SF1, RN7SKP150, H2AC12, RAB35, LINC00158, MYO1C, LNPEP, EZH2, MIR4298, PRDM1, MYMX, AHDC1, TMEM156, TM7SF2, MAP1LC3B,
PRCC, TMEM91, RN7SL499P, PDGFA, TRBC2, SLC25A10, COTL1, POLD4, BOLA2B, C8orf58, SIAH2-AS1, ATXN1, CAMTA2, MIR4799, PRRC2A, KCNN4, DCAKD, RNU5E-6P, MIR3143, SSBP4, SIPA1, DIPK1A, MTERF4, MIR6749, KLHL5,
PIM2, STX5, DUSP16, FRMD8, MGME1, KLHL6, SNX5, CLNK, LRCH1, ZNF853, ACSL1, LRFN3, MIR6786, KHK, MYBPC2, CD48, AURKAIP1, ZNF517, RAB44, RNA5SP165, MSL1, LSR, TGFB1, CCDC12, LSP1,
GNA15, PLEKHF2, TK1
